Set: engulfment of apoptotic cell (GO:0043652)
Species: Caenorhabditis elegans
Database: WormEnrichr library GO Biological Process AutoRIF Predicted zscore
Set type: genes predicted for the term from their co-expression with genes already linked to it

Genes (200):
rga-9 sup-26 M02E1.1 toca-1 mnk-1 unc-51 zag-1 spk-1 let-711 wnk-1 nsy-1 rin-1 grk-1 pxd-1 F53C11.5 set-16 apb-1 epn-1 F46H5.4 spc-1 F28C1.3 unc-70 ehs-1 ced-1 sma-9
tres-1 cdh-4 T09B4.5 lat-1 ipla-2 cbp-1 gex-2 sdn-1 ebax-1 mbk-2 mtm-3 sax-3 phkb-1 unc-33 mig-10 ncl-1 Y43F8C.3 plx-2 lin-59 gei-4 cpt-1 lrp-2 unc-34 sek-1 dpy-21
bet-1 sax-7 tam-1 daf-1 madd-2 unc-84 ncam-1 F40B5.2 Y50D7A.8 cyk-1 pqn-20 rho-1 wdfy-3 ret-1 sor-1 mrck-1 skn-1 T28B11.1 hmr-1 set-19 aat-3 scd-1 ddr-2 K10C3.4 unc-44
arrd-4 sam-10 mab-20 ceh-58 ceh-20 dpy-27 gid-2 ttyh-1 T26C12.3 sup-37 M01B2.10 pqn-59 unc-5 fmil-1 igcm-3 C16H3.3 nhl-2 F14B4.1 mig-38 rpm-1 hbl-1 coh-1 chd-7 skr-19 mig-13
tsct-2 src-1 cdc-25.2 zfp-1 cls-3 crb-1 gpb-1 pqn-87 syd-2 ten-1 W03G11.4 pmk-3 dip-2 hpk-1 F20C5.6 daf-3 fzr-1 lgl-1 afd-1 miz-1 F26F12.3 pha-4 bris-1 adm-2 R04E5.8
F53A2.9 ain-2 plx-1 emb-30 atf-7 nhr-20 dgn-1 unc-16 baz-2 hmp-1 vps-50 rig-4 unc-26 ptp-3 efn-4 ssl-1 chd-3 toe-4 rsf-1 trpp-9 vab-3 mtm-5 snx-27 skr-21 ldb-1
cey-1 tol-1 daf-19 F53B3.5 gei-8 Y39G10AR.11 csk-1 unc-40 sqst-1 frm-7 frl-1 nlr-1 ZC443.3 pkn-1 M01B12.4 smp-1 C33A11.2 lin-36 jac-1 klc-2 C05E11.3 pis-1 vab-1 egl-27 rig-1
K09F5.6 dlg-1 cam-1 ncx-3 pqn-41 lst-6 dsh-1 kal-1 etr-1 cnt-2 lin-17 ztf-6 tbc-13 unc-71 let-526 lron-11 C06B8.7 mel-11 rab-11.1 magi-1 din-1 gogo-1 F07C6.4 nosr-1 cdc-14
